Phenotype: pillar of the semicircular canal
Species: Danio rerio
Database: ZFIN single-gene phenotypes, by affected structure or process
Description: Portion of tissue around which the semicircular canals flow.
Identifier: ZFA:0001717
Parent terms: is a anatomical entity; is a portion of tissue; part of semicircular canal
Child terms with annotated genes: pillar of the anterior semicircular canal (7); pillar of the lateral semicircular canal (8); pillar of the posterior semicircular canal (5)
Aspect: zebrafish anatomy

Genes whose perturbation gives this phenotype (6):
- cdh2 (cadherin 2, type 1, N-cadherin (neuronal)): (structure) cdh2<m117/m117> (AB) ZDB-PUB-061227-33
- cog4 (component of oligomeric golgi complex 4): (malformed) cog4<b1312/b1312> ZDB-PUB-181006-2
- ext2 (exostosin glycosyltransferase 2): (closure incomplete) ext2<tw25e/tw25e> ZDB-PUB-220914-11
- foxi1 (forkhead box i1): (aplastic) foxi1<m271/m271> (AB) ZDB-PUB-970210-23
- pi4kb (phosphatidylinositol 4-kinase, catalytic, beta): (morphology) pi4kb<zf3540/zf3540>; s356tTg ZDB-PUB-201229-18; (morphology) pi4kb<zf3541/zf3541>; s356tTg ZDB-PUB-201229-18
- ptena (phosphatase and tensin homolog A): (unfused from pillar of the semicircular canal) WT + MO1-ptena ZDB-PUB-050930-12

Further genes annotated to more specific terms (8):
adgrg6, atp1b2b, eya4, jag1b, lmx1bb, mir15a-1, pno, smo
